# ARHGAP30

Organism: Homo sapiens
Source: miEAA, NPInter mature

microRNAs (14):
hsa-miR-1270 hsa-miR-1915-3p hsa-miR-199a-3p hsa-miR-199b-3p hsa-miR-22-3p hsa-miR-3126-3p hsa-miR-325 hsa-miR-4254 hsa-miR-4308 hsa-miR-452-3p hsa-miR-549a-3p hsa-miR-620 hsa-miR-767-3p hsa-miR-873-5p
